Organism: Drosophila melanogaster
Source: Alliance of Genome Resources curated wild-type expression

Genes expressed here (27):
- rho (rhomboid): (prepupal stage P4, in situ reporter) PMID:1363086; (third instar larval stage, in situ reporter) PMID:1363086; 11 more
- sev (sevenless): (wandering third instar larval stage, in situ reporter) PMID:20957186
- brp (bruchpilot): (adult stage, immunohistochemistry) PMID:20127822
- sdk (sidekick): (pupal stage P6, immunohistochemistry) PMID:29361567; (pharate adult stage P8, immunohistochemistry) PMID:29361567; 2 more
- svp (seven up): (adult stage, in situ reporter) PMID:14636555; (third instar larval stage, in situ reporter) PMID:2105166; 3 more
- Delta (delta): (third instar larval stage, immunohistochemistry) PMID:7619731; (third instar larval stage, RNA in situ) PMID:7619731
- sina (seven in absentia): (third instar larval stage, immunohistochemistry) PMID:2146028
- Syn (Synapsin): (adult stage, immunohistochemistry) PMID:20127822
- cdi (center divider): (prepupal stage, immunohistochemistry) PMID:17118962; (third instar larval stage, immunohistochemistry) PMID:17118962
- hbs (hibris): (third instar larval stage, immunohistochemistry) PMID:22814602
- ninaE (neither inactivation nor afterpotential E): (larval stage, in situ reporter) PMID:11182084; (third instar larval stage, in situ reporter) PMID:10230791; 2 more
- Eps-15 (Epidermal growth factor receptor pathway substrate clone 15): (adult stage, immunohistochemistry) PMID:20127822
- PlexA (Plexin A): (third instar larval stage, immunohistochemistry) PMID:20826677
- Rala (Ras-like protein A): (wandering third instar larval stage, in situ reporter) PMID:21350007
- E(spl)mdelta-HLH (Enhancer of split mdelta, helix-loop-helix): (pupal stage P5(ii), in situ reporter) PMID:18400160; (prepupal stage P3, in situ reporter) PMID:18400160; 14 more
- Arr2 (Arrestin 2): (adult stage, immunohistochemistry) PMID:20869596
- rtp (retinophilin): (adult stage, immunohistochemistry) PMID:20739554
- boss (bride of sevenless): (third instar larval stage, immunohistochemistry) PMID:7680109
- dlg1 (discs large 1): (adult stage, immunohistochemistry) PMID:20127822
- Pect (Phosphoethanolamine cytidylyltransferase): (day 0 of adulthood, immunohistochemistry) PMID:30737130
- salm (spalt major): (adult stage, in situ reporter) PMID:26952983; (adult stage, in situ reporter) PMID:12118258; 1 more
- ro (rough): (pupal stage P6, immunohistochemistry) PMID:1974228; (larval stage, in situ reporter) PMID:11182084; 16 more
- gogo (golden goal): (pupal stage P6, immunohistochemistry) PMID:18341990; (pupal stage P7, immunohistochemistry) PMID:18341990
- psq (pipsqueak): (third instar larval stage, in situ reporter) PMID:8557044; (third instar larval stage, RNA in situ) PMID:8557044
- Trl (Trithorax-like): (pupal stage P7, immunohistochemistry) PMID:18033669; (pupal stage P6, immunohistochemistry) PMID:18033669
- Csp (Cysteine string protein): (adult stage, immunohistochemistry) PMID:20127822
- Khc (Kinesin heavy chain): (adult stage, immunohistochemistry) PMID:20127822

Further genes annotated to more specific terms (2):
crb fra

Structure: photoreceptor cell R4
Outer photoreceptor cell of the adult eye whose rhabdomere is located in the middle of the longer of the two non-parallel sides of trapezoid of rhabdomeres in each ommatidium, in between the rhabdomeres of R3 and R5. It has a single axon that projects along a single lamina optic cartridge (Fischbach and Dittrich, 1989; Wolff and Ready, 1993).
Identifier: FBbt:00004219
Synonyms: lamina receptor cell R4; R4
Parent terms: is a outer photoreceptor cell
Child terms with annotated genes: rhabdomere R4 (2); photoreceptor cell R4 stalk (1)
